post-chaperonin tubulin folding pathway
Nakaseomyces glabratus CBS 138, Gene Ontology annotations

Completion of folding of alpha- and beta-tubulin; takes place subsequent to chaperonin-mediated partial folding; mediated by a complex of folding cofactors.

Identifier: GO:0007023
Parent terms: is a tubulin complex assembly
Aspect: biological process
Evidence codes: IEA electronic annotation

Genes annotated directly (3):
- CAGL0D02200g: acts upstream of or within, IEA
- CAGL0H00913g: acts upstream of or within, IEA
- CAGL0C02849g: acts upstream of or within, IEA
